Set: ZNF175
Organism: Homo sapiens
Source: Harmonizome dataset JASPAR Predicted Human Transcription Factor Targets 2025
Set type: transcription factor
Association: target gene-transcription factor associations predicted using known transcription factor binding site motifs
Measurement: association by computational motif search
zinc finger protein 175.  (NCBI Entrez Gene Database, 7728)
Link: https://ncbi.nlm.nih.gov/gene/7728

Genes (2500):
H4C15, NME8, SERPINF2, SLC39A13-AS1, ISY1-RAB43, ASPHD2, ZP4, H3C7, FAM110A, NANOS2, CCDC137, SELENOP, AZIN2, HCAR2, HCAR3, OXLD1, LGALS12, OR1D5, MAGEB17, SLC16A9, KRTAP5-11, KRTAP29-1, KRTAP11-1, OR10G6, CT45A8,
KRTAP23-1, RNFT2, SENP8, PRDX5, BCHE, OR6S1, PTP4A1, MPG, GPR152, CFAP73, KRTAP16-1, HLA-F, P2RY8, NDUFV2, FCRL1, LOC124905743, DMTF1, MAPRE2, NANOS3, SIGLEC15, IL37, BLM, PPAN-P2RY11, DMAP1, OR2M7,
FGF1, MT1G, SLC38A1, RNASE3, OR2AE1, DNAJB8, MRPS21, LINC02893, FIP1L1, GTF2IRD2B, TGIF2LY, KCTD18, SPRING1, GIMAP2, TGFBR1, TSPY10, CD163L1, SMIM20, SLC38A5, LGALS3, IREB2, GYPE, ZPLD1, SULT1C4, TRNT1,
CD200R1, CFI, PRR23D2, CABP4, SART3, ZNF547, CEACAM21, PLEKHG7, ICAM3, GPR146, IVL, ARHGAP31, ZNF83, NCK2, ZNF646, ZNF668, CSF2, REXO2, RNASE2, FA2H, OR51V1, LGALS7B, SEC24C, ALG10B, PIK3C3,
FASN, BAAT, AGGF1, BCR, LGALS9C, NDUFAB1, DCTN5, PALB2, POLR3GL, ANKRD34A, PTPRC, ANKRD66, MTMR9, GHDC, OR2A4, GNB3, OR10AD1, IQCF2, OR10W1, SPRR2F, AREG, ACSM4, LMNB2, DSPP, PFKFB2,
HNF1A, PINX1, POC1B-GALNT4, AK2, NAT8, OR52B2, TGIF2LX, TNIP1, TBC1D31, KCND1, CENPS-CORT, NAIP, OR5F1, MXD1, KLC3, SLPI, GTF2A2, POLR3G, VCY1B, SUMO4, PRAMEF4, ALAS2, CCNB3, OR52B4, GHRL,
FRMD4A, DRD2, IL5RA, OR52I1, LRRC55, PICALM, SPINK7, CLEC4A, VWA2, RTRAF, PDE8B, DDX18, CD207, EPS8L2, ZSCAN10, FTHL17, OR10S1, NDUFA2, RNASE6, TSBP1, CHGA, SLC48A1, TMEM161B, PLD4, PARP8,
GLRX3, LRIT2, MINDY4, TAAR5, ARL16, HGS, CUL1, SH3BGRL, ACR, NUDT19, VIPAS39, OR13J1, OGFOD1, LCN9, KBTBD8, ST6GALNAC1, KRTAP4-3, HMGXB3, PKMYT1, PTGES, MS4A7, MS4A14, KLRB1, DERL3, THOC3,
SPRR2A, SMIM35, RSL24D1, HERC2, ERMARD, DNAJC5, GCSAM, DEF6, MRPS34, SIRPB1, KRT7, CHCHD2, HLA-DOA, SND1, LCE3E, CNRIP1, ANKRD45, TSPAN18, HPCA, CYP7B1, ARMC3, VAV1, CD6, HMGCL, ATP13A1,
MPZL3, PRICKLE1, STRC, SLC31A1, MTMR2, MAGEB6, RFPL4B, ZP2, CNPY2, POTEF, HSD3B1, PSG4, TXN2, DGKA, POLR1B, MRGPRD, COG4, LRP1B, EGFL7, GPX1, SERPINE1, GRIK5, SETD7, VDAC2, SERINC5,
EPGN, SEMA6D, SLC1A3, N4BP1, SCGB2A2, KCNF1, MMP25, CST11, MAGEB5, MTNAP1, OR6K2, PARS2, METTL21C, CACNA2D4, SLC43A3, THBD, RBM17, SPRY4, LCN1, INTS9, PTAFR, MPLKIP, SLURP2, ZSCAN18, GPR83,
HNRNPH2, PATE2, CAV2, SIRPD, FYCO1, MRPL30, SIRT1, HLA-DOB, CDY1, PXDN, CDY2A, BAG2, SOWAHC, SEPTIN10, SLC44A3, GOSR1, ZNF479, COL13A1, CSF2RA, SOAT2, BTN2A2, FEM1C, PPP2R3B, MBD4, POLR3C,
ALDOB, LY6G6F, CT45A7, AVPR1B, OR13C3, ATP6V0B, SMNDC1, SP8, POLR1D, FAM110B, STEAP4, CRLF2, GSPT2, CD33, TACC1, HSP90AB1, GRPEL2, NPPC, SERPINA12, ZNF14, KRTAP10-6, INCA1, S100A9, PHB2, EMG1,
SLC38A3, DUSP11, P2RX1, C5AR2, GPR149, KRTAP4-11, TARS1, BBIP1, PNLIPRP1, BYSL, ZFP91, RAB43, ITM2C, OTULIN-DT, IL5, SCYGR10, CCDC171, MPZ, ERC2, CTSS, PDCD4, UMAD1, FKTN, ZC2HC1A, NHLRC1,
PSME3, TMEM222, LPXN, STEAP1B, UBE2D2, TTR, SF3B4, RNF144B, RHOQ, RTF1, PILRB, ZNF518B, CTU1, ITGB3BP, TMEM35A, NPY4R2, ENDOU, KRTAP13-2, SNPH, PNKD, KRTAP4-12, XKR7, BPNT1, AMOT, ZCCHC9,
H2BC4, CXCL10, PROSER3, HSPB6, RIMBP2, OR5M8, DHX8, KCNG4, KRT31, DPM3, PRIMPOL, NAA60, GPRC5D, RAPGEF6, RNASE12, OR6C76, STOML3, CFP, GATM, AFG2B, GRIA4, DHX29, HPGDS, NEGR1, MYOF,
VAMP7, MRGPRG, TREML2, DYNLRB2, SIGLEC12, DCLRE1B, COQ8A, RAB32, PITRM1, SCARB2, LY96, GPR31, COMMD3-BMI1, CLN3, KLHL34, CCL23, MYOZ1, OR4F17, MARVELD1, PPBP, SLC67A1, TMEM107, SAMD15, OPA3, MECP2,
DEFB1, TMC8, CORO1B, OSBPL6, FAM24B, GLB1L3, ZNF559, APOBR, RPL13A, ZFP3, MOGAT2, ATP2B4, CAPN13, CRYZ, TYW3, DOK3, OR6C2, GDF6, H2AC11, SPRR2B, NEDD9, TRMT2B, IPO7, RINL, FAM90A23,
LINC02762, TPTE2, GDPD3, RHOG, PUS7L, SPATA17, RAPGEF5, ACSL4, KMO, CCNB1IP1, ZNF593, MSX1, PLEKHS1, MON2, CCR7, ARHGAP11A-SCG5, RPL38, BCL2L15, PRKD2, DDOST, BIN3, E2F4, SLFN12, LEPROT, ZFPM2,
NMBR, VTA1, TMEM69, OR10G2, TTL, R3HDM4, TSPO2, WDR5B, LIME1, FPR3, TYROBP, DYNLT2, SEMA3E, EBF4, SIRT7, CDH11, AKT1S1, C1QTNF8, XAGE1A, GPBAR1, OCSTAMP, USP4, VAT1L, ASXL1, SLC19A2,
TAF2, MYH11, TANK, SIRPG, UQCR10, CNOT6, RCSD1, KLK10, MC2R, ZNF611, OR52A1, PSMD13, FAM177B, ANP32D, SPATA24, TSPAN10, SCG3, RERG, TAS1R2, SAMD13, CKS1B, CBY3, RBM25, SLC13A1, HOOK3,
PIGU, CACNA1S, PGAP1, PPIL3, HS6ST2, CSF3R, HERC4, NDC1, MYO10, COX5B, ZNF763, DGAT2L6, HCCS, FAM90A17, FAM90A16, FAM90A9, FAM90A15, FAM90A20, FAM90A5, FAM90A13, FAM90A8, FAM90A18, FAM90A14, FAM90A3, POU2F3,
ZNF780A, FHL5, MRAP2, GJA10, VSIG10L, REEP2, CD180, KBTBD11, CXCL8, GXYLT1, DUSP12, STX16, SPAST, LEMD2, ECRG4, POLK, OR6T1, CHI3L2, RPTN, HDGF, TICAM1, PTGR1, LRRC49, TTC36, OR6K6,
SYNGAP1, RBP5, DCAF11, KRTAP10-5, CRY2, OR8G5, IL27, CRYBB3, OR51B2, ALKBH8, ACTG2, SLC7A6, SPATA31D4, SPATA31D3, DMRT1, CC2D2A, TUBGCP6, PTPN4, FKBP15, SLC25A35, ZNF69, COMMD2, TRMT112, CA4, ARHGAP5,
APOBEC3D, TRAF5, WFDC9, AKAP9, ADSS2, ADSL, SERPINA2, AHNAK, ERICH2, GHSR, SLC23A1, CYP4B1, PSG6, SLAMF8, AGAP6, HHATL, SEMA4A, MROH7, MYH15, BTN3A1, FILIP1, FCGR2C, ZNF727, SERAC1, CYBRD1,
METTL6, DLK1, LPIN3, EIF1AD, FANCC, RWDD2B, SEMA6C, LCE3D, NUP155, COQ10B, NTAN1, FAM53C, CCNT2, CCDC32, ADAT2, PEX3, ZNHIT1, HMBOX1, CAPN8, H1-7, TESK2, CNOT10, SMIM26, S100A8, KRT38,
COLEC12, GIMAP5, FEN1, DMPK, MSRB2, ARID4A, HAPLN4, COPS3, DUSP22, CLEC12A, MRPS31, MVB12A, BST2, LHX8, CFAP57, ZNF3, TG, GBA3, PGM2L1, KLKB1, CPAP, TTLL13, NFILZ, CMBL, CD2BP2,
OR2AG2, KRTAP10-11, WDR1, OPCML, PRR14, MFSD6L, PTRH2, PLSCR2, TNNI3, EXOC3L1, INSRR, PLEKHA3, KIF9, MVP, STK4, MLST8, CNTRL, ACOD1, ERLEC1, SPINT4, TSC22D2, ISLR, MAP1S, KLHL10, DKK2,
MAGEC1, CPXM2, GARNL3, WDR45B, GCA, LACTBL1, TRIM26, OR2T27, BLTP1, POF1B, CLTC, TBC1D3I, KPNA7, PARP10, LMAN1L, RPLP0, OR9Q2, IBTK, TMEM123, DDX25, PUS3, DCC, SLC7A13, PPIH, CLEC1B,
MBNL1, BOD1L1, UTP15, ANKRA2, TMED8, CHST9, PCDHA7, KCNK15, NLRP1, TELO2, CD93, GSTT2, GKN1, LCTL, ZMYND11, DDX55, TCEAL6, MDN1, SLC39A1, TNPO1, C1GALT1C1, FPGT-TNNI3K, FGF13, TAF6L, CCL17,
CHERP, OR13C2, MED20, SDE2, WFDC10A, NFIB, FAM246C, MEIS2, VPS13C, LZTS1, MARK2, MST1R, CLDN22, UBE2Q2, GPR42, VIPR1, MAP3K5, ORC6, TARM1, CCDC190, VPS52, RPS18, PPP4R3B, ZNF280C, RIPOR2,
BLVRA, TTLL10, RNF5, XDH, MAGEH1, TBATA, SH2D1B, NAV1, ZNF334, AIF1, NDEL1, OR13C9, DNAJB1, LRRC2, RGL4, LRRFIP2, KLHL18, CCDC149, KRTAP6-2, OR52K1, ZNF510, CENPVL2, SHOC2, PAK1IP1, CIROZ,
PDSS2, ASRGL1, B4GALT5, OSGIN1, PHLDB3, GGNBP2, VSTM1, ATP5PD, ISL1, TOGARAM1, SLC35F5, SNRPE, DOCK5, CELSR2, OR10A2, SLCO4C1, NKAIN1, DERL1, ZNF483, MRPS35, SYT12, PPDPFL, ARHGAP4, TC2N, SPATA16,
SLC10A2, RASSF3, PRAMEF11, NAA15, OR1S2, TAS2R41, CEPT1, LSMEM1, CSF1, KRTCAP2, MNDA, SAXO1, RRAGA, PRKCSH, MED27, ZNF286A, SSR3, TMEM186, DOCK3, PPY, IFITM1, LRAT, NBR1, RPS6, SLAMF1,
PZP, ACTRT1, VPS35, ADGRE3, YIPF6, RPS6KC1, UTP14A, OR6A2, GABRG1, NBPF19, SUDS3, FBF1, PGM1, AARD, LSM6, SLC29A4, MPHOSPH10, MCEE, CEP128, CNPY4, MRPL33, TAF1L, CAMK2A, GP9, DGKH,
OR51A7, DDX20, ACADM, MTX2, SLC6A1, GSTK1, MYH7, MRPS30, SMIM18, AKR1B10, RD3, USF1, ARPC4-TTLL3, POP5, MYO1A, MANBA, RPL26L1, NTPCR, ANGPTL4, MTREX, OR4D9, OR6X1, SCLT1, CCDC179, PRDM11,
CCDC70, CD200, ZC3H11B, SERTM1, STRIP1, SMTNL1, TLR4, GFM1, LSR, DBR1, AGAP3, TMEM178A, ZNF574, NECTIN3, FCGR2A, ABCA4, GSTA3, TNFAIP3, ZNF212, EPCIP, PPRC1, STPG2, ETS1, OR8K5, SGK3,
OR5I1, UGT2B28, HSD17B3, YIPF7, DRAM2, RPS5, OR51M1, CADM4, OLFML2A, TSHZ3, MYL10, OR10A7, VSIG1, PLPPR1, ATP5ME, C2CD4A, S100A7, OAZ1, JSRP1, MGAT4A, UQCRC2, H2AC4, PHOX2A, MXRA8, PRSS58,
CFAP61, ISG20L2, APPBP2, PLPP6, ROCK2, KLRC2, MFSD11, SLC16A3, NEURL1, H2BC12, MARK1, CSRP1, PLEK2, TTF2, ZNF835, SLC43A1, SERPINI2, TPM4, ATP2A1, EPB41, LRP10, SERPINA1, FCGR3B, SESN2, GZF1,
ANKRD37, REPIN1, RGSL1, GPN2, OR52E2, OR2T10, HSD11B2, HNMT, APPL2, DOHH, PTH2R, SNRPA, TREML1, ACTR1B, DENND1C, MILR1, AP4E1, PLA1A, C3AR1, FAM90A7, FAM90A12, FAM90A11, FAM90A24, FAM90A22, SKAP1,
OR11H2, PRMT8, DUSP19, COMMD8, ZNF660, HSPA12B, PRR32, SPNS3, TM4SF5, LYN, LILRA6, SH3BGRL3, ARHGAP11B, NUDT21, PRRG2, VWA7, DUSP13B, MKRN3, ENO4, TCIM, PPP1R2, CD109, SAMD11, SELENOS, ZNF284,
COMMD3, ARRDC2, TRAPPC4, RPS25, LILRB4, KRT15, OR4C12, ZNF596, RCOR2, PLA2G2A, ARMCX4, PLPP5, CYGB, ACCSL, NCF4, RPP21, ZDHHC13, CD1B, ZNF396, FBXO28, CD209, CCDC15, RAB27B, ITPR3, AHSA1,
ZNF101, GPBP1L1, ZNF561, TIMM50, IGFN1, SYNDIG1, OR7A17, CDK5, AVIL, NR1D1, CD247, EIPR1, HSD17B8, PRMT6, LDB2, CHRDL2, UBXN11, DEPDC1B, MRM1, RALGAPA2, RAB22A, SOCS4, FAM120AOS, CDC42BPG, ABCB1,
ZNF654, ZNF679, NUDT22, MDH2, ATL1, UQCRFS1, ARSL, ACOT13, TDP2, EPCAM, CXCR3, CD70, RBMXL2, OR10A6, TNN, GEMIN4, CYP3A43, HMGCR, COLQ, DCAF12, CCDC8, FLII, RFXAP, GJC3, ACTR2,
MINDY3, SLC37A2, WDR64, PRB2, PRSS48, TAF1A, GJA5, C8G, FBXW5, HYAL2, SOCS5, SIRT3, ZNF672, AQP12B, NIFK, TFPI2, IST1, TF, LNX2, MAGEB10, GGTLC2, RCE1, IL10, ZFPM1, SLC25A2,
H2BN1, ASH2L, PLAT, RELCH, PDAP1, MOGAT3, TINAG, ZSCAN5C, SFT2D1, ERCC5, MSN, NSUN6, ARL5B, OGT, PCDHB16, GAS2, GARIN5B, OR5P2, KLF18, SPAAR, LRRCC1, RAB3GAP2, ANAPC16, PCMTD2, BTG1,
EIF3J, AIG1, MESP2, FNDC5, ACSS2, IRS4, CCL5, MMP12, MORN1, ADGRG5, HIF1AN, SELENOM, RNF128, CFC1, RRS1, STARD4, KCNMB1, PSMD7, LIMD1, MYO1E, AK1, CMC4, S100A10, MED14, PIBF1,
ARPC1B, CBLN2, VGLL4, SFRP2, ZNF467, GPR55, PMEPA1, FBXL17, TM6SF1, TBCK, GAL3ST1, P2RY2, PPIB, RNASEH2C, LIPM, RBBP5, NCKAP1L, TMEM47, UTF1, NUP58, ANAPC10, CD79A, TMEM45B, GPR135, RGL2,
DEFB4A, SLC34A1, VCF1, TRABD, UBQLNL, TYSND1, ZNF358, NIBAN3, LIX1, HMG20B, SLC17A4, GPR39, PLGLB2, OR5AP2, PAG1, RPS6KA4, TOM1L1, KNOP1, CEP83, TGM2, PRR27, NUMB, CHST3, TRAM1L1, ZSCAN9,
USP6NL, CD40LG, ROBO4, SACK1C, NKAPL, LCA5L, IZUMO3, KRTAP10-1, EVI2B, LYPLA2, SPRY3, BRINP3, PRAG1, ARL6, TBC1D7, OR1E2, PLA2G3, MOCOS, FPR2, RNASE7, TMCO1, OR1K1, GRIP2, PDE8A, TSTD1,
RPL6, RTP3, ASB7, SRRM5, TVP23C-CDRT4, CYSLTR1, HTRA2, TMEM121, SEC24A, SRSF5, LPL, PEAK3, ZNF883, TNFRSF1A, PNPLA7, DNAAF5, KCNJ6, PAPOLA, LIF, PGM5, ZNF488, MPL, BEX4, CASP4, FAM236C,
TTC29, TMEM212, ENG, OR8J3, FBXO4, NANOGNB, NCLN, LCE3B, IRAK1, PRKAG3, HERC3, KLHL28, ADORA1, CXCR2, GOSR2, PSD4, ADGRF1, LTA4H, FAM81A, SPATA12, DSCAML1, NFKBID, LRRC63, TOX4, USPL1,
RAB5C, ZKSCAN5, RABEPK, SLC25A34, NME1-NME2, CCR6, ADAT3, SCAMP4, ACACB, SF3B3, FUT3, PSMA6, TEKT4, KIF26B, KRTAP26-1, SPAG11A, GRPEL1, AGTRAP, PLEKHA1, GPD2, FOXK1, CTAGE8, ZNF564, KLHL3, FGL2,
IFI6, MPHOSPH9, KRTAP12-1, FSBP, SNORC, DPH2, WNT10A, PIK3CG, OR2B2, RPL35A, GCNT7, TRPM8, PTPN12, NEK10, KRTAP19-8, RFX4, ADAMTS4, GCLC, PDCD1LG2, METTL14, LRRC27, MT1A, DGCR2, ASTN1, TNFRSF10B,
AAAS, TMPRSS13, CD79B, NID1, LMNTD1, KIF3B, TIAM1, MRPL13, PIP5K1C, TRIM5, OR56A3, SPATA1, NXN, RNF141, ZNF527, KRTAP3-2, CYP4Z1, GZMH, NKAP, SLC26A7, KRT81, ABHD6, LIN7C, GNG11, IBSP,
IL7, OR5AU1, DCAF4L2, RNF150, CST9L, GOT1L1, NXNL2, TAF7, ZNF518A, SPTY2D1, PCDH20, SNAP23, ZNF106, CLDN1, CLDN16, S100A14, SNX21, TNNC2, ARIH2, RNF224, CALHM1, SOS1, MAF1, INTS5, NT5C3B,
LIPT2-AS1, TIMELESS, KLHL8, PGF, PRSS27, SMIM29, ZNF367, FCGR2B, CENPW, PBXIP1, ASPSCR1, SULT1A1, ZKSCAN2, KCNH8, ZNF669, BNC2, AKAP17A, ATOH7, CDK15, MALSU1, RPL22, NRAS, PTPRA, VTI1A, PLCB2,
CYP4F11, SNX12, ZNF175, YJU2, KCNK1, ZNF420, OR1G1, OR13C4, KRTAP3-3, GSTM1, GSTM5, GCLM, TAS2R43, NMUR2, ZNF48, CDH15, ZNF266, CMTM3, EPX, GTF2H5, CCT3, TMEM203, NFX1, CDADC1, GAMT,
BCO1, PSMF1, FOXA1, BCAS2, EIF4A1, DYRK2, OPN1SW, MRPL12, KRTAP10-8, OLFML1, CDCA5, EIF5B, SRGAP2B, TMEM198, LTBP1, TIGD2, FAM13A, SSC4D, LAMB3, TAFAZZIN, DAO, EYA1, CD83, KCNK16, ARPP19,
RORA, BTBD10, NEK2, GCGR, IZUMO1, IL17C, HPX, ARHGAP6, SNAI3, BTK, GPR162, RPL36A, MYH16, ZYG11B, ADIRF, SMIM10L2B, PEA15, MRPS18C, ZFAND3, ZNF384, SLC37A1, CKS2, PIANP, GPC2, STAG3,
HSD17B14, RP1L1, TMEM258, SERPINA9, KAZN, RUFY4, C4BPA, KRTAP4-4, PRPF8, ZNF180, ACOT9, OR2J3, BEST4, ZNF593OS, SNX6, NBPF6, FAIM2, NRDE2, OR2T2, GOLGA6L6, GOLGA6L24, GOLGA6L26, PRR16, DPYSL4, SPTB,
EPHX4, GLIPR1, KALRN, RGPD6, DEPDC5, OTOP1, MYL3, CHAMP1, SCRN3, CIRSR, TYRO3, H2AL3, AK3, SYNDIG1L, AGO2, SH3D19, PCDHB10, VCAN, DEK, UEVLD, MISFA, ACVRL1, LVRN, PEX2, LAMP5,
DSCC1, CIB2, IDH3A, ZNF223, TENM3, YY1, GPRASP2, EFCAB5, ZNF366, USP47, TTC14, PRPF18, OR52K2, ZKSCAN8, PDGFC, NRL, TEX12, OR6B2, GPR119, KRTAP21-1, ZNF490, GABBR1, ZNF837, CUTA, PTP4A2,
MGST1, PLAC8, CCP110, LLGL1, RNF139, SEPSECS, DNAJC25, KRTAP12-2, DNAJC25-GNG10, SLA2, PARVG, TBXT, HSD11B1, RHPN1, BZW1, CYP8B1, DDX53, TMEM154, SNX2, PSME1, MDH1B, FASTKD2, CD1C, PUDP, DIPK2B,
KRTAP5-7, ACAD10, C6orf89, SDR42E1, NIM1K, ASCC1, POU2AF2, H2AB1, H2AB2, DDRGK1, CCL24, CPA4, RIBC2, SMC1B, CIRBP, EXOC7, HACD4, MEIS1, CRNN, PLPPR3, COX8C, TNF, TMEM35B, AMMECR1, DHX34,
GNG5B, OPN5, SPATA31G1, ALG6, ACP7, DMRTC1, RSPH1, TMEM176B, CMTM7, RTL8B, TDP1, TNNI1, RNF115, CLIC1, AMIGO1, NCEH1, HLA-DRB1, RNPEP, UGGT1, MAGOHB, KRTAP5-10, HEPACAM2, SLC39A2, PCSK5, ZNF354C,
RPL17-C18orf32, KIZ, CCL19, SMIM38, RHBDL2, CD82, AAR2, PHKB, MFNG, ZNF641, YY1AP1, RGS14, SLC35A3, ODAPH, RTF2, PLPPR2, FMO3, NYX, NSUN7, SEC63, GPA33, PAM16, MATR3, CSN1S1, RIC8A,
BET1L, ULK1, SDR9C7, PEMT, KTI12, SHISAL2A, PAFAH1B2, AGRP, ACSM5, OR6C70, AGXT2, TSNARE1, UBASH3B, CH25H, TRAPPC1, CNTROB, UXT, OR8B3, PLCE1, HLA-DQB2, PGLS, IRAK3, HIPK1, KRTAP20-1, R3HDML,
SLC25A47, KCNC1, SCAF1, GDE1, CHAD, TMOD3, CD300LF, SLC24A5, SHC1, NAA11, CDH13, APBB1IP, TMEM276-ZFTRAF1, CTXN2, ATP5PO, B3GNT6, NCBP2, RANBP3, NCBP2AS2, HNRNPCL1, OR13F1, MYPN, PRSS3, SFRP4, COPG1,
PCDHA4, NPTN, ENPP7, FXR1, SRR, RILPL2, TP53, PLEKHJ1, SPAM1, ANO5, FDX2, CIMAP3, CDK12, NCOA4, SCO2, ANLN, EYA3, ZNF560, TMEM102, NECAP1, GIPC1, LYAR, ZBTB49, CFAP298, CFAP298-TCP10L,
OR5T3, MTNR1A, CACNA1E, PTPN9, PLEKHG4, SLAMF6, IL18, CENPVL3, DCHS2, HELZ2, OR8G1, CSTA, BLID, FOXF2, HEATR3, MROH5, BLOC1S5, OR51G1, CCNYL1, AOC3, CHCHD4, TMEM43, TCP11X1, OR5B17, MFAP1,
HDHD5, AGTR2, TP63, PCDHAC1, UBA6, EHHADH, DOCK2, EXOC5, CPA2, TGM3, ESRRB, HPCAL1, RGS12, CDK16, NT5M, BRCA1, NANOGP8, UNC13D, GOLM2, FAT2, EIF2B2, KRTAP13-3, DAAM1, HNRNPCL3, PHOX2B,
DACH2, IL6, BMP15, RPLP2, HEXA, ACP4, ZBED1, DHRSX, MEAK7, COX10, FREM2, AHCYL2, ADA2, SLC49A3, SLC18A1, MMAB, CCDC12, KIF14, TFAP2E, PDE4DIP, SERPINI1, PDCD10, ZNF160, MAS1L, DHX38,
PANK2, OR13C5, TLE3, STXBP1, ISCU, PELI1, HES3, PRPF6, DDX27, PABPC1L2A, DNAJC13, PEBP1, AKAIN1, RTN4R, CDH24, PLGLB1, CCDC120, USB1, ASAH2B, CPT1B, XYLB, ZFP90, AP2M1, SH2D2A, ARF3,
SAA2, FPGT, CXCL13, NOL10, VAMP5, CHRFAM7A, TRUB1, POLR2K, ZNF439, OR6C4, MMP9, TMEM117, LMTK2, WWC1, MSANTD3-TMEFF1, KCNMB3, CASP5, CDH17, ST8SIA1, REM2, PDHA2, RSPH9, ZNF354A, MYOCOS, SCYGR7,
KIAA2012, HHIPL2, OVCH1, CPAMD8, CHST5, STRADB, DNAH17, SUCLG1, LCE7A, MUC15, SLC25A32, CHPF, NABP1, PCNX4, KBTBD3, CNBD1, PMEL, CR2, THUMPD3, SRGAP2, OR5D13, XPO7, OR56A1, KRTAP4-2, SPEM1,
PSMG3, MAGEA3, COG3, KCNRG, ARSK, SKIC3, PGPEP1L, RBP1, MYADM, CRADD, TIRAP, AGPAT1, SNRNP27, KRTAP13-4, SGO1, EBF2, TUBA3D, GLTP, BIK, MTHFD2, CHRM5, CCL3, TRPS1, ZDHHC15, AOC1,
CFAP299, CPHXL, CENPK, HNRNPCL4, ADGRD1, PRAMEF6, CREB3L2, SCIN, RAD50, UBXN2B, RYBP, MUL1, NEK7, RTP2, UMPS, CD1D, AKR7A3, CCNY, CLPB, ACSM2B, MAG, LYPD4, OR2W1, KHNYN, TTC7A,
APOF, CYP2J2, IDNK, F9, RNASE4, NUPR1, FOXD4L1, CSTF2, LCE2A, AMBRA1, ARMCX1, CDK13, GPR82, NAA10, MUC6, MSTO1, CKMT2, MICU1, PABPC1, KRT25, CKAP4, FBRS, NR1H3, ASB5, DRC11L,
FASTKD5, LOX, SDF2, PLCG1, HOXB7, KIF1C-AS1, GSTA4, OR11L1, SH3RF2, ZNF213, EXOSC10, DCP2, OR2M3, NLRP2B, S100A13, OR10V1, KCTD14, FCER2, PTRH1, TRAT1, IL4I1, RNF43, ANKS4B, PPP1R13L, CLINT1,
NEK8, PPP1R12B, C1QTNF1, NPY, CASQ2, WIPF2, B4GALNT4, DNAJC19, NRIP2, CARD18, OR2Y1, WBP1L, ZFHX3, GUCA1ANB-GUCA1A, LCE2D, CEBPZOS, CMTM1, ZUP1, SERPINB8, DEFB115, NEBL, SLC22A4, CUL4B, FAM170A, COA1,
CYFIP2, REP15, CHML, PCDHGC3, MSR1, SULT2A1, CWF19L1, MRPS9, MAMDC4, PDRG1, ZNF606-AS1, ANKS3, DNAAF8, ADAP2, FAM209B, MTIF3, CCDC136, PDE1C, FAM156B, CCDC88B, ZNF597, GABRA1, SELL, LSM5, SLC35E1,
USP37, ZNF341, SLC35B2, PRPS2, GPRASP1, IFNB1, HIF1A, KRTAP2-3, JPH2, NADSYN1, DHCR7, TRMT6, CCDC24, TAF11L7, ELOF1, PHF14, IL22, CRB1, FGF17, RNF225, PLAUR, GYPB, GRWD1, N4BP2L2, AHR,
IL19, CELA2B, IL2RG, TM4SF1, OR9G4, POU4F3, SDR42E2, SPINK13, EIF2AK1, NKIRAS2, TADA3, SNRPD2, LAPTM4B, MAMLD1, ZDHHC2, CRYBB2, CRACR2A, EXOSC8, GABRA2, ALPK1, PIK3R4, LDHD, HKDC1, MMP27, OR2T5,
OAZ3, DIDO1, FAM219B, KRTAP7-1, CYRIB, INSL4, SKI, UBR2, TRMT61B, REPS1, MSH2, MIURF, AMY1C, ZNRF4, SAR1B, PLCXD1, ATF7IP2, CSPP1, MAPRE1, FST, FNTA, YWHAB, DOK2, ARHGAP27, TCEAL2,
SUV39H1, CCL11, NRSN2, DIO2, GLOD4, CDK8, MRM3, THG1L, SEMG2, UQCRH, ZC3H15, OR1L3, OR10P1, PMS2, AIMP2, CNTN5, CPNE1, PIP5K1B, METTL25B, DDTL, TIPE2, MIER1, DNAI4, GLYAT, VPS41,
GPR6, UBE2D3, PPIAL4E, PTN, TEX19, COL22A1, EFHC1, SHOX, ZNF419, ZNF7, BCL2L11, GALNT15, ASIC3, KRTAP9-6, DNASE2B, GOLGA6L2, PCDHA8, SPINK9, SERTAD2, OR2B8, KRT37, MYH6, NIPAL4, ECSCR, CCM2L,
CCDC42, PDIA2, TMEM106C, IL12RB2, TBXA2R, FMN2, CFAP68, IL12B, CNOT9, NLGN1, SF3B2, PARPBP, NUP37, SBF1, EIF1B, OGN, FAM47B, OR51I2, LMF2, IGFLR1, XRCC1, DUT, DPH6, WDFY2, SLC25A53,
GUF1, ST3GAL5, DNAJC16, KRT34, TRIM13, NXPH1, PIK3IP1, HIC1, ARID3C, DPY30, MYO1F, KCTD4, CD99, KRT78, CRX, ZNF433, ACAP1, CADPS2, RFPL4AL1, SEC23B, ITFG1, RBAK-RBAKDN, HNRNPA3, KRTAP4-5, KRTAP4-6,
CD300E, RNF11, NLRP8, SRSF11, LRRC40, ATP8A2, COL5A2, AUH, ADAM2, SMIM23, DET1, ARL17B, B3GALT5, ASCL4, ZFP14, CLEC4M, PIGG, ZNF721, KRTAP17-1, CP, SOS2, MEI4, GSG1, NR1H4, APOC1,
GBP7, AGER, HJV, MCCD1, AOC2, GTSF1, CEACAM18, TAMM41, SMIM30, KLHDC1, EIF3L, OR5M9, OS9, ADAM15, CARD6, EXOSC1, ZDHHC16, DCAF17, PIPOX, CCKBR, NOTCH2, NOX4, NUP210L, PRKG1, GGT5,
RPS10-NUDT3, TMEM209, RNASE11, KRTAP4-8, TMEM254, MBD3L2B, BUB1B-PAK6, KRTAP6-3, HNRNPA1L3, EIF5AL1, CRYM, BHMT, OR1D2, VPS13D, FNDC7, WFS1, GGA2, RHOXF2, CT47C1, ACCS, SEM1, CHRNA4, RBM33-DT, NELL2, SHCBP1,
UGT1A4, ST6GALNAC5, LALBA, SLC9C1, FER, CYTIP, TNFSF13, CSE1L, INPP5B, SIRAL2, RLIM, FAM32A, ANKRD30B, CEP95, ITGA2B, TNFRSF11B, CCT2, ADGRG3, F2RL3, UFD1, OR2J1, STAMBPL1, DDB2, CENATAC, ENPP1,
ZKSCAN4, CRYGB, IRF7, OR10Q1, LCK, NUMA1, DHRS3, TUBG1, NHSL1, SLCO1B1, ZNF345, THAP10, PLEKHO1, CCL20, OR1E1, OR4K3, LIPH, ADAMTS7, MTPN, DHPS, CC2D1B, CTSO, HMOX1, SLC26A11, FBRSL1,
CCDC88C, CCDC83, GOLT1B, RECQL, TCP11L2, LPP, MIEF2, ARHGEF18, OTOR, FNBP1L, TNK1, MAN2B1, WDR83, GPR174, ANKRD44, ERAP2, DCTN2, EREG, MYL4, RFPL3, PCDHGC5, MRPL24, YWHAZ, ZNF747, ING3,
DUSP2, IKBKB, VPS13A, ZNF407, CYB5R4, SNX7, PCDHGA4, GABRB1, GABRA4, C1QBP, DLC1, UBAC1, APAF1, IKBIP, SAPCD1, ROBO3, TEX29, CCL15, TEX53, NAGPA, AIDA, SNRNP25, ZNF136, PPP5C, PIGS,
ZFP28, HORMAD1, GIMAP8, MPPED2, UFM1, CSDE1, METTL17, OR2AP1, CHST4, ANKK1, GPHB5, TMED9, STX19, TDRD15, HTR3E, CD22, CAMK2B, TFCP2L1, AP1G1, ARSH, SNX3, ETV3, NECTIN4, SMIM33, RBBP7,
F8A3, RFFL, BPY2C, RPS13, CDC37L1, GAS2L2, CEMP1, CABYR, ZNF44, DEPDC4, FBXO38, MAP3K13, SLC1A4, SRRM2, CBX8, MINDY4B, PTK6, MGAT5B, RPL27, GNA13, UPF2, DAXX, FCN1, SUCLG2, GNAT2,
TRERF1, NTHL1, RTCA, PRND, COX17, PSMB5, PDE10A, ENTPD5, BBOF1, GFRA2, NEK6, STAU1, INPP5F, DCTN3, CCR5AS, CLIP4, ANXA4, GOLGA7B, IL12RB1, WFDC10B, CTBS, NKD2, VEGFB, AAMP, FANCE,
PCP4L1, ZMAT5, PCDH12, SPDYC, GPR183, PDE4D, SEPTIN2, SASH1, FZD6, PTGR3, TMEM151B, H3-3B, PRRT1, TRIM22, FAM90A26, ANKRD20A1, WDR24, SMCP, DOK6, DAZAP2, ANXA11, ANGPTL8, FANCF, NR4A2, STX5
